Organism: Homo sapiens
Source: Enrichr library PanglaoDB Augmented 2021
Set type: marker genes of a cell type
Resource: https://panglaodb.se/

Genes (102):
- ABI2 (abl interactor 2)
- ACTL6B (actin like 6B)
- ADCYAP1R1 (ADCYAP receptor type I)
- ADGRB3 (adhesion G protein-coupled receptor B3)
- ADGRL3 (adhesion G protein-coupled receptor L3)
- ANK2 (ankyrin 2)
- ASTN1 (astrotactin 1)
- ASXL3 (ASXL transcriptional regulator 3)
- ATCAY (ATCAY kinesin light chain interacting caytaxin)
- ATP1A2 (ATPase Na+/K+ transporting subunit alpha 2)
- ATP1B2 (ATPase Na+/K+ transporting subunit beta 2)
- B3GAT1 (beta-1,3-glucuronyltransferase 1)
- BRINP1 (BMP/retinoic acid inducible neural specific 1)
- CACNA1B (calcium voltage-gated channel subunit alpha1 B)
- CACNG7 (calcium voltage-gated channel auxiliary subunit gamma 7)
- CADM3 (cell adhesion molecule 3)
- CADPS (calcium dependent secretion activator)
- CLVS2 (clavesin 2)
- CNTN1 (contactin 1)
- CNTN2 (contactin 2)
- CPT1C (carnitine palmitoyltransferase 1C)
- CRMP1 (collapsin response mediator protein 1)
- CSRNP3 (cysteine and serine rich nuclear protein 3)
- CTNNA2 (catenin alpha 2)
- DCLK1 (doublecortin like kinase 1)
- DCX (doublecortin)
- DENND2A (DENN domain containing 2A)
- EFR3B (EFR3 homolog B)
- ELAVL3 (ELAV like RNA binding protein 3)
- FAT3 (FAT atypical cadherin 3)
- FMN2 (formin 2)
- GABRB3 (gamma-aminobutyric acid type A receptor subunit beta3)
- GAP43 (growth associated protein 43)
- GDAP1L1 (ganglioside induced differentiation associated protein 1 like 1)
- GJA5 (gap junction protein alpha 5)
- GJC1 (gap junction protein gamma 1)
- GPM6B (glycoprotein M6B)
- GRIA1 (glutamate ionotropic receptor AMPA type subunit 1)
- GRIA2 (glutamate ionotropic receptor AMPA type subunit 2)
- GRIA4 (glutamate ionotropic receptor AMPA type subunit 4)
- GRID2 (glutamate ionotropic receptor delta type subunit 2)
- GUCY1A2 (guanylate cyclase 1 soluble subunit alpha 2)
- INA (internexin neuronal intermediate filament protein alpha)
- KCNIP1 (potassium voltage-gated channel interacting protein 1)
- KCNK3 (potassium two pore domain channel subfamily K member 3)
- KCNQ2 (potassium voltage-gated channel subfamily Q member 2)
- KIF1A (kinesin family member 1A)
- LRCH2 (leucine rich repeats and calponin homology domain containing 2)
- LRRTM1 (leucine rich repeat transmembrane neuronal 1)
- LSAMP (limbic system associated membrane protein)
- MAGEL2 (MAGE family member L2)
- MAGI2 (membrane associated guanylate kinase, WW and PDZ domain containing 2)
- MAP1B (microtubule associated protein 1B)
- MAPK4 (mitogen-activated protein kinase 4)
- NACAD (NAC alpha domain containing)
- NCAN (neurocan)
- NDRG4 (NDRG family member 4)
- NEFL (neurofilament light chain)
- NEFM (neurofilament medium chain)
- NFASC (neurofascin)
- NOVA1 (NOVA alternative splicing regulator 1)
- NOVA2 (NOVA alternative splicing regulator 2)
- NRXN1 (neurexin 1)
- NTM (neurotrimin)
- NTRK3 (neurotrophic receptor tyrosine kinase 3)
- OPCML (opioid binding protein/cell adhesion molecule like)
- PAK3 (p21 (RAC1) activated kinase 3)
- PCDH17 (protocadherin 17)
- PLP1 (proteolipid protein 1)
- PNMA2 (PNMA family member 2)
- PTPN5 (protein tyrosine phosphatase non-receptor type 5)
- PTPRD (protein tyrosine phosphatase receptor type D)
- PURG (purine rich element binding protein G)
- RAB3C (RAB3C, member RAS oncogene family)
- RBFOX1 (RNA binding fox-1 homolog 1)
- RGMA (repulsive guidance molecule BMP co-receptor a)
- ROBO2 (roundabout guidance receptor 2)
- RUNX1T1 (RUNX1 partner transcriptional co-repressor 1)
- SCHIP1 (schwannomin interacting protein 1)
- SCN3B (sodium voltage-gated channel beta subunit 3)
- SEMA5B (semaphorin 5B)
- SH3GL2 (SH3 domain containing GRB2 like 2, endophilin A1)
- SHISA6 (shisa family member 6)
- SLC35F1 (solute carrier family 35 member F1)
- SNAP25 (synaptosome associated protein 25)
- SNAP91 (synaptosome associated protein 91)
- SRRM4 (serine/arginine repetitive matrix 4)
- ST8SIA3 (ST8 alpha-N-acetyl-neuraminide alpha-2,8-sialyltransferase 3)
- STMN2 (stathmin 2)
- SULT4A1 (sulfotransferase family 4A member 1)
- TCEAL5 (transcription elongation factor A like 5)
- TCEAL7 (transcription elongation factor A like 7)
- TMEM132B (transmembrane protein 132B)
- TMEM151B (transmembrane protein 151B)
- TMEM179 (transmembrane protein 179)
- TMEM200C (transmembrane protein 200C)
- TMEM35A (transmembrane protein 35A)
- TRPM3 (transient receptor potential cation channel subfamily M member 3)
- UNC13A (unc-13 homolog A)
- UNC5D (unc-5 netrin receptor D)
- ZDHHC22 (zDHHC palmitoyltransferase 22)
- ZNF423 (zinc finger protein 423)

Gene set: Purkinje Fiber Cells
